anterior-posterior compartment boundary of the wing blade
Drosophila melanogaster, Alliance of Genome Resources curated wild-type expression

A compartment boundary that divides the wing blade into anterior and posterior compartments.

Identifier: FBbt:00111530
Synonyms: anterior-posterior compartment boundary of the wing
Parent terms: is a compartment boundary; part of wing blade

Genes expressed here (2):
- ltl (larval translucida): (third instar larval stage, RNA in situ) PMID:21266407; (third instar larval stage, immunohistochemistry) PMID:21266407
- dpp (decapentaplegic): (adult stage, in situ reporter) PMID:19118625
